# polyamine transmembrane transport

Organism: Sus scrofa
Source: Gene Ontology annotations
Aspect: biological process
Evidence codes: IBA biological aspect of ancestor; IEA electronic annotation

The process in which a polyamine macromolecule is transported across a membrane.

Genes annotated directly (6):
- ATP13A5 (ATPase 13A5): involved in, IBA
- SLC18B1 (solute carrier family 18 member B1): involved in, IEA
- ATP13A4 (ATPase 13A4): involved in, IBA; IEA
- ATP13A2 (ATPase cation transporting 13A2): involved in, IBA; IEA
- SLC45A4 (solute carrier family 45 member 4): involved in, IEA
- ATP13A3 (ATPase 13A3): involved in, IBA

Further genes annotated to more specific terms (3):
SLC22A16, SLC22A1, SLC22A2

Identifier: GO:1902047
Parent terms: is a polyamine transport; is a transmembrane transport
Child terms with annotated genes: spermine transmembrane transport (1); spermidine transmembrane transport (3)
